Compound: OSTHOLE
Species: Homo sapiens
Database: Probes & Drugs

Targets (12):
- ABCB1 (ATP binding cassette subfamily B member 1): cellular pActivity 4.47
- ALDH1A1 (aldehyde dehydrogenase 1 family member A1): biochemical pActivity 4.45
- ALOX5 (arachidonate 5-lipoxygenase): biochemical pActivity 4.44
- CYP3A4 (cytochrome P450 family 3 subfamily A member 4): biochemical pActivity 4.8
- FTL (ferritin light chain): biochemical pActivity 4.35
- GABRA1 (gamma-aminobutyric acid type A receptor subunit alpha1): cellular pActivity 4.85
- GABRB2 (gamma-aminobutyric acid type A receptor subunit beta2): cellular pActivity 4.85
- GABRG2 (gamma-aminobutyric acid type A receptor subunit gamma2): cellular pActivity 4.85
- PTGS1 (prostaglandin-endoperoxide synthase 1): biochemical pActivity 4.28
- PTGS2 (prostaglandin-endoperoxide synthase 2): cellular pActivity 4.09
- TRPV3 (transient receptor potential cation channel subfamily V member 3): inhibitor; biochemical pActivity 4.4
- XPO1 (exportin 1): cellular pActivity 5.8
